Signature: Bone
Species: Homo sapiens
Database: GeneSigDB
Description: Table 3. Late differentiation genes: top 50 differentially expressed genes in comparison of CD138-enriched tonsil PCs and CD138-enriched bone marrow PCs Quantitative gene expression (QGE) was defined as being at 1 of 5 levels. A gene was “?” if all the samples in the group had an absent absolute call (AC)  “+” when all samples had present AC and average difference call (AD) < 1000  “++” when all samples had present AC and AD between 1000 and 5000  “+++” when all samples had present AC and AD between 5000 and 10 000  and “++++” when all samples had present AC and AD > 10 000. Up-regulated LDGs (n = 7) in the tonsil BC to tonsil PC transition are listed first. A hierarchy in the listing of genes was established such that QGE (5 expression levels) increases from top to bottom and from left to right for up-regulated genes and increases from top to bottom and decreases from left to right for down-regulated genes. Although the expression patterns of bone marrow PCs were not used to derive the list of EDGs  the gene expression levels in these cells are provided for reference. Accession numbers are GenBank accession numbers corresponding to the Affymetrix GeneChip probe set for the given gene. Symbols are HUGO-approved gene symbols. TBCs indicates CD19-enriched tonsil BCs; TPCs  CD138-enriched tonsil PCs; BPCs  CD138-enriched bone marrow PCs.
Tissue: Bone Marrow
Study organism: Human
Platform: affy_HuGeneFL
Source paper: PMID 12393520, Table31

Genes (51):
- ACAT1 (acetyl-CoA acetyltransferase 1)
- ADA (adenosine deaminase)
- AMPD1 (adenosine monophosphate deaminase 1)
- ARPC1A (actin related protein 2/3 complex subunit 1A)
- ATOX1 (antioxidant 1 copper chaperone)
- BCL2 (BCL2 apoptosis regulator)
- BCL6 (BCL6 transcription repressor)
- BIK (BCL2 interacting killer)
- BMI1 (BMI1 proto-oncogene, polycomb ring finger)
- BMP6 (bone morphogenetic protein 6)
- CAPN2 (calpain 2)
- CAV1 (caveolin 1)
- CAV2 (caveolin 2)
- CKS2 (CDC28 protein kinase regulatory subunit 2)
- DUSP5 (dual specificity phosphatase 5)
- DYNLT3 (dynein light chain Tctex-type 3)
- EMP3 (epithelial membrane protein 3 (MAM blood group))
- EPHX1 (epoxide hydrolase 1)
- FHL1 (four and a half LIM domains 1)
- GPR183 (G protein-coupled receptor 183)
- HDLBP (high density lipoprotein binding protein)
- HEXB (hexosaminidase subunit beta)
- IGF1 (insulin like growth factor 1)
- IRAG2 (inositol 1,4,5-triphosphate receptor associated 2)
- ITGA4 (integrin subunit alpha 4)
- JAG1 (jagged canonical Notch ligand 1)
- KLK1 (kallikrein 1)
- LCK (LCK proto-oncogene, Src family tyrosine kinase)
- LTF (lactotransferrin)
- MARCKSL1 (MARCKS like 1)
- Marrow_Zhan03_50genes_lateDiff
- MCFD2 (multiple coagulation factor deficiency 2, ER cargo receptor complex subunit)
- MEF2B (myocyte enhancer factor 2B)
- MYBL1 (MYB proto-oncogene like 1)
- P4HA1 (prolyl 4-hydroxylase subunit alpha 1)
- PAM (peptidylglycine alpha-amidating monooxygenase)
- PECAM1 (platelet and endothelial cell adhesion molecule 1)
- PIP5K1B (phosphatidylinositol-4-phosphate 5-kinase type 1 beta)
- PKM (pyruvate kinase M1/2)
- PPT1 (palmitoyl-protein thioesterase 1)
- RHEB (Ras homolog, mTORC1 binding)
- RHOH (ras homolog family member H)
- S100A6 (S100 calcium binding protein A6)
- SELPLG (selectin P ligand)
- SLC39A6 (solute carrier family 39 member 6)
- SORL1 (sortilin related receptor 1)
- SRSF7 (serine and arginine rich splicing factor 7)
- SYK (spleen associated tyrosine kinase)
- TCEA1 (transcription elongation factor A1)
- TSPAN3 (tetraspanin 3)
- XK (X-linked Kx blood group antigen, Kell and VPS13A binding protein)
